childhood acute myeloid leukemia
Homo sapiens, Alliance of Genome Resources disease annotations

A childhood acute myeloid leukemia that is characterized by the rapid growth of abnormal white blood cells that accumulate in the bone marrow and interfere with the production of normal blood cells.

Identifier: DOID:0070323
Synonyms: childhood acute myeloid leukaemia; paediatric acute myeloid leukaemia; pediatric acute myeloid leukemia
Parent terms: is a childhood leukemia; is a acute myeloid leukemia
Evidence codes: IEP expression pattern

Associated genes (1):
- IER2 (immediate early response 2): marker, IEP PMID:34702297
